Thoopterus nigrescens: curated Gene Ontology annotations
Source: UniProt-GOA
Evidence codes: ISS sequence or structural similarity

mitochondrial electron transport, NADH to ubiquinone (biological process, GO:0006120)
- MT-ND2 (NADH-ubiquinone oxidoreductase chain 2): involved in, ISS

mitochondrial respiratory chain complex I assembly (biological process, GO:0032981)
- MT-ND2: involved in, ISS

mitochondrial inner membrane (cellular component, GO:0005743)
- MT-ND2: located in, ISS

NADH dehydrogenase (ubiquinone) activity (molecular function, GO:0008137)
- MT-ND2: enables, ISS
